microRNA set: EIF3K
Species: Homo sapiens
Database: miEAA, NPInter mature

microRNAs (8):
hsa-miR-15b-5p, hsa-miR-503-3p, hsa-miR-424-5p, hsa-miR-497-3p, hsa-miR-744-3p, hsa-miR-16-1-3p, hsa-miR-195-3p, hsa-miR-338-3p
